Organism: Homo sapiens
Source: miEAA, NPInter mature

microRNAs (9):
- hsa-miR-1228-3p
- hsa-miR-1302
- hsa-miR-197-3p
- hsa-miR-2861
- hsa-miR-342-3p
- hsa-miR-377-3p
- hsa-miR-4298
- hsa-miR-603
- hsa-miR-668-3p

microRNA set: PVRIG
